# negative regulation of DNA-templated transcription

Organism: Danio rerio
Source: Gene Ontology annotations
Aspect: biological process
Evidence codes: IBA biological aspect of ancestor; IDA direct assay; IEA electronic annotation; IGI genetic interaction; IMP mutant phenotype; ISS sequence or structural similarity

Any process that stops, prevents, or reduces the frequency, rate or extent of cellular DNA-templated transcription.

Genes annotated directly (35):
- bmal1a (basic helix-loop-helix ARNT like 1a): acts upstream of or within, IDA PMID:12354100
- chd8 (chromodomain helicase DNA binding protein 8): involved in, IBA; IEA
- cnbpa (CCHC-type zinc finger, nucleic acid binding protein a): acts upstream of or within, IMP PMID:23667590
- cry1a (cryptochrome circadian regulator 1a): acts upstream of or within, IDA PMID:12354100; IDA PMID:25630924
- cry1b (cryptochrome circadian regulator 1b): acts upstream of or within, IDA PMID:25630924
- cry3a (cryptochrome circadian regulator 3a): acts upstream of or within, IDA PMID:25630924 | involved in, IBA
- cry3b (cryptochrome circadian regulator 3b): acts upstream of or within, IDA PMID:12354100; IDA PMID:25630924 | involved in, IBA
- daxx (death domain associated protein): acts upstream of or within, ISS | involved in, IEA
- dmbx1a (diencephalon/mesencephalon homeobox 1a): involved in, IMP PMID:12142024
- e2f7 (E2F transcription factor 7): acts upstream of or within, IGI with e2f8 PMID:26681691 | involved in, IEA
- e2f8 (E2F transcription factor 8): acts upstream of or within, IGI with e2f7 PMID:26681691 | involved in, IEA
- fezf2 (FEZ family zinc finger 2): acts upstream of or within, IMP PMID:12469125
- foxd3 (forkhead box D3): acts upstream of or within, IDA PMID:19527705
- her2 (hairy-related 2): acts upstream of or within, IDA PMID:25446033
- hey2 (hes related family bHLH transcription factor with YRPW motif 2): acts upstream of or within, IGI with gata5 PMID:17715064
- hhex (hematopoietically expressed homeobox): involved in, IDA PMID:10531010
- insm1a (INSM transcriptional repressor 1a): acts upstream of or within, IDA PMID:23000964
- osr1 (odd-skipped related transcription factor 1): involved in, IMP PMID:17011543; IMP PMID:18787069
- osr2 (odd-skipped related transciption factor 2): involved in, IMP PMID:17011543
- pnx (posterior neuron-specific homeobox): acts upstream of or within, IDA PMID:12642490
- prkaa1 (protein kinase, AMP-activated, alpha 1 catalytic subunit): acts upstream of or within, IMP PMID:26190112
- prox1a (prospero homeobox 1a): acts upstream of or within, IDA PMID:14517294
- ripply1 (ripply transcriptional repressor 1): involved in, IMP PMID:16326386
- ruvbl2 (RuvB-like AAA ATPase 2): acts upstream of or within, IDA PMID:12464178 | involved in, IDA PMID:12464178
- rxrba (retinoid x receptor, beta a): acts upstream of or within, IDA PMID:7565671
- rxrbb (retinoid x receptor, beta b): involved in, IDA PMID:7565671
- setdb2 (SET domain bifurcated histone lysine methyltransferase 2): involved in, IMP PMID:20133783
- smad1 (SMAD family member 1): acts upstream of or within, IDA PMID:24488494
- smad9 (SMAD family member 9): acts upstream of or within, IDA PMID:24488494
- sox21a (SRY-box transcription factor 21a): involved in, IDA PMID:15037315
- tbx20 (T-box transcription factor 20): acts upstream of or within, IMP PMID:18407257
- thraa (thyroid hormone receptor alpha a): involved in, IDA PMID:9447705
- tp63 (tumor protein p63): acts upstream of or within, IDA PMID:12015968
- vsx1 (visual system homeobox 1 homolog, chx10-like): acts upstream of or within, IDA PMID:24296303; IDA PMID:25150888 | involved in, IEA
- znf703 (zinc finger protein 703): acts upstream of or within, IMP PMID:14550789 | involved in, ISS; IBA

Genes annotated directly: involved in, IEA (63):
- znf990 (zinc finger protein 990)
- runx1t1 (RUNX1 partner transcriptional co-repressor 1)
- yap1 (Yes1 associated transcriptional regulator)
- gzf1 (GDNF inducible zinc finger protein 1)
- nab1b (NGFI-A binding protein 1b (EGR1 binding protein 1))
- bptf (bromodomain PHD finger transcription factor)
- rereb (arginine-glutamic acid dipeptide (RE) repeats b)
- nacc1b (nucleus accumbens associated 1, BEN and BTB (POZ) domain containing b)
- nacc2l (NACC family member 2-like)
- sfmbt1 (Scm like with four mbt domains 1)
- mybbp1a (MYB binding protein (P160) 1a)
- irf2bp2b (interferon regulatory factor 2 binding protein 2b)
- parp14rs2.1 (poly(ADP-ribose) polymerase family member 14-related sequence 2.1)
- hivep1 (HIVEP zinc finger 1)
- hinfp (histone H4 transcription factor)
- runx1 (RUNX family transcription factor 1)
- ctbp2a (C-terminal binding protein 2a)
- bcl3 (BCL3 transcription coactivator)
- ctbp2l (C-terminal binding protein 2, like)
- vsx2 (visual system homeobox 2)
- mecom (MDS1 and EVI1 complex locus)
- elk4 (ETS transcription factor ELK4)
- lrrc14b (leucine rich repeat containing 14B)
- phf12a (PHD finger protein 12a)
- tle3b (TLE family member 3, transcriptional corepressor b)
- tle3a (TLE family member 3, transcriptional corepressor a)
- foxk2b (forkhead box K2b)
- tbl1x (transducin beta like 1 X-linked)
- cbfa2t3 (CBFA2/RUNX1 partner transcriptional co-repressor 3)
- parp14rs1 (poly(ADP-ribose) polymerase family member 14-related sequence 1)
- ctbp1l (C-terminal binding protein 1-like)
- parp9 (poly(ADP-ribose) polymerase family member 9)
- rerea (arginine-glutamic acid dipeptide (RE) repeats a)
- foxk2a (forkhead box K2a)
- nab1a (NGFI-A binding protein 1a (EGR1 binding protein 1))
- cdyl (chromodomain Y like)
- irf2bp1 (interferon regulatory factor 2 binding protein 1)
- tob2 (transducer of ERBB2, 2)
- prdm6 (PR domain containing 6)
- spen (spen family transcriptional repressor)
- parp10 (poly(ADP-ribose) polymerase family member 10)
- nacc1a (nucleus accumbens associated 1, BEN and BTB (POZ) domain containing a)
- casp8ap2 (caspase 8 associated protein 2)
- nr0b2a (nuclear receptor subfamily 0, group B, member 2a)
- cbfa2t2 (CBFA2/RUNX1 partner transcriptional co-repressor 2)
- si:ch211-194k22.8 (si:ch211-194k22.8)
- hivep3b (HIVEP zinc finger 3b)
- zmynd11 (zinc finger, MYND-type containing 11)
- prkcbp1l (protein kinase C binding protein 1, like)
- phf12b (PHD finger protein 12b)
- suv39h1b (SUV39H1 histone lysine methyltransferase b)
- pphln1 (periphilin 1)
- runx2b (RUNX family transcription factor 2b)
- cbx7a (chromobox 7a)
- wu:fi42h12 (wu:fi42h12)
- scai (suppressor of cancer cell invasion)
- zc3h4 (zinc finger CCCH-type containing 4)
- zmynd8 (zinc finger, MYND-type containing 8)
- parp142.2 (poly(ADP-ribose) polymerase family member 14-related sequence 2.2)
- si:ch1073-335m2.2 (si:ch1073-335m2.2)
- irf2bp2a (interferon regulatory factor 2 binding protein 2a)
- elk3 (ETS transcription factor ELK3)
- zc3h6 (zinc finger CCCH-type containing 6)

Genes annotated directly: involved in, IBA (42):
ajuba, alx1, bahd1, ccdc85b, ciarta, ciartb, cirsr, depdc1, ezh1, ezh2, kctd15a, kctd15b, kdm8, l3mbtl1a, l3mbtl1b, mbtd1, mdfic, mdm4, mideasa, mideasb, phc2a, phc2b, phc3a, phc3b, prdm5,
rcor2, rcor3, samd1a, samd1b, samd7, scml2, scml4, sfmbt2, si:dkey-28a3.2, smarce1, smyd1a, smyd2a, smyd2b, trim66, wtip, zgc:113363, znf503

Genes annotated directly: involved in, ISS (10):
- prmt6 (protein arginine methyltransferase 6)
- loxl2a (lysyl oxidase like 2a)
- sox21b (SRY-box transcription factor 21b)
- lhx1a (LIM homeobox 1a)
- bap1 (BRCA1 associated deubiquitinase 1)
- loxl2b (lysyl oxidase like 2b)
- nfil3 (nuclear factor, interleukin 3 regulated)
- zgpat (zinc finger, CCCH-type with G patch domain)
- riox1 (ribosomal oxygenase 1)
- lhx9 (LIM homeobox 9)

Genes annotated directly: involved in, IEA; IBA (4):
bend5, cipca, cipcb, si:ch211-132b12.7

Shown not to apply (2):
- cry-dash (cryptochrome DASH): acts upstream of or within, IDA PMID:15147276
- cry4 (cryptochrome circadian regulator 4): acts upstream of or within, IDA PMID:25630924

Further genes annotated to more specific terms (196):
phf14, rarab, mbd1b, wdr82, kmt5aa, foxp4, sap130a, rargb, bcl6ab, hdac3, zeb1a, si:cabz01054394.5, hdac7a, nr1h5, zgc:171604, nfx1, skor1b, aurkb, sall3b, aebp1a, si:ch73-158p21.7, vdra, ehmt1b, drap1, cdc73,
rreb1a, atxn1b, zbtb24, her4.4, bcorl1, sox1b, pparda, mier2, bmi1b, prdm1b, znfl2a, znf1007, rnf2, sox9a, bcl6aa, sirt2, gata2a, rnf168, si:ch211-155e24.3, dnmt3ba, sox3, tbl1xr1a, mbd1a, her8a, ldb1a,
bmi1a, zbtb42, sap130b, hdac4, gatad2ab, raraa, gata2b, cops2, nr2f1a, sars1, si:dkeyp-2e4.2, rreb1b, lrrfip1b, smad2, prdm12b, hoxd13a, per1a, gatad2b, si:dkey-182i3.10, nr1h3, mycb, rnf8, hey1, wt1b, sox8a,
parp1, si:dkey-182i3.8, si:cabz01069013.3, hdac1, klf6a, supt5h, gata3, sap30l, impact, zgc:174564, si:cabz01021426.2, si:dkeyp-53d3.3, kank2, cabin1, kcnip3a, znf281a, sox14, cnot1, usp2a, thrb, hoxa13b, fhl2b, si:ch73-144d13.4, hexim1, mxd1,
her4.3, znf569l, si:ch73-266f23.4, ripply3, sox19a, tgif2, kdm1a, scaf4b, maf1a, foxp1b, wu:fd12e08, zfpm2a, usp2b, atf4a, zgc:194215, spdef, si:ch73-120g24.4, irf4a, cc2d1b, ripply2, sox1a, nr2f6b, cc2d1a, mier1b, wu:fc30c06,
zeb2a, mta1, hdac5, mta2, hoxa13a, per2, paf1, mier3b, scaf4a, sall3a, mier3a, bend3, aebp1b, sin3aa, zbtb2b, ncor1, znf740a, bcor, zgc:173624, helt, purbb, klf3, zmp:0000000926, e4f1, zbtb34,
pparaa, tcf21, zbtb16a, ldb2a, gata1b, si:dkey-77f5.8, rarga, zbtb16b, sin3ab, sall1a, insm2, wu:fe17e08, wwp2, nr1d1, nr1d4a, brms1lb, eed, sox2, uhrf1, si:ch73-299h12.6, pcgf1, n4bp2l2, heyl, lmcd1, kmt5ab,
sall1b, ccnd1, atxn1l, lyar, zbtb39, ncor2, her8.2, zbtb10, nr2f1b, wu:fa05b01, insm1b, vrtn, prdm1c, brms1la, mynn, vdrb, foxh1, znf281b, hic1, sox19b, tbl1xr1b

Identifier: GO:0045892
Synonyms: down regulation of transcription, DNA-dependent; down-regulation of transcription, DNA-dependent; downregulation of transcription, DNA-dependent; negative regulation of cellular transcription, DNA-dependent; negative regulation of transcription, DNA-dependent; negative regulation of transcription, DNA-templated
Parent terms: is a regulation of DNA-templated transcription; is a negative regulation of RNA biosynthetic process
Regulates: negatively regulates DNA-templated transcription
Child terms with annotated genes: negative regulation of transcription by RNA polymerase II (215); negative regulation of transcription by RNA polymerase III (1); negative regulation of DNA-templated transcription, elongation (6); negative regulation of termination of DNA-templated transcription (2); negative regulation of lncRNA transcription (1)
